Organism: Saccharomyces cerevisiae S288C
Source: Gene Ontology annotations
Aspect: molecular function
Evidence codes: EXP inferred from experiment; IEA electronic annotation

Genes annotated directly (1):
- NIT2 (deaminated glutathione amidase): enables, EXP PMID:28373563; IEA

GO term: [acetyl-CoA carboxylase]-phosphatase activity
Catalysis of the reaction: [acetyl-CoA carboxylase]-phosphate + H2O = [acetyl-CoA carboxylase] + phosphate.
Identifier: GO:0050406
Parent terms: is a phosphoprotein phosphatase activity
